# polycystic liver disease 2

Organism: Danio rerio
Source: Alliance of Genome Resources disease annotations
Evidence codes: IEA electronic annotation

A liver disease characterized by the presence of multiple liver cysts resulting from structural changes in the biliary tree during development that has material basis in heterozygous mutation in the SEC63 gene on chromosome 6q21.

Associated genes (1):
- sec63 (SEC63 homolog, protein translocation regulator): implicated via orthology, IEA based on SEC63 (Hsa)

Identifier: DOID:0060975
Synonyms: PCLD2; polycystic liver disease 2 with or without kidney cysts; SEC63-RELATED CONDITION
Parent terms: is a polycystic liver disease
